# acetate metabolic process

Organism: Candida albicans SC5314
Source: Gene Ontology annotations
Aspect: biological process
Evidence codes: IBA biological aspect of ancestor; IGI genetic interaction; ISA sequence alignment; ISS sequence or structural similarity

The chemical reactions and pathways involving acetate, the anion of acetic acid.

Genes annotated directly (2):
- ACS2 (acetate--CoA ligase): acts upstream of or within, ISS PMID:15042592
- ACH1 (acetyl-CoA hydrolase): acts upstream of or within, IGI with SGD:S000000111 PMID:18689527; ISA PMID:18689527 | involved in, IBA

Identifier: GO:0006083
Synonyms: acetate metabolism
Parent terms: is a monocarboxylic acid metabolic process
